DDR2 (Saccharomyces cerevisiae): relations recorded in curated interaction databases

DDR2 interacts with NAB2 (BioGRID) [PMID 19840948]; SSA1 (IntAct) [PMID 19536198]; SSA2 (IntAct) [PMID 19536198].